Organism: Homo sapiens
Source: Harmonizome dataset TargetScan Predicted Nonconserved microRNA Targets
Set type: microRNA
Association: target gene-microRNA associations predicted using nonconserved miRNA seed sequences
Measurement: association by computational motif search

Genes (57):
TBC1D9B, MYLK3, CAV1, CUX2, CXCL16, TASL, SEC23IP, MEGF6, MBP, DCAF5, ST8SIA4, MR1, KIF24, NEDD9, HAPSTR1, SPC25, NHSL1, CMTM6, UBR5, BATF, ADARB1, EVL, CBLN4, ZMAT3, ADAM10,
CTDSP1, CSPP1, PTTG1IP, FBLN5, MAU2, DBX2, WDFY2, GDI1, ACADSB, GRSF1, MIF, NAMPT, POU3F2, PPIE, EREG, C21orf91, ATF2, LSS, FNTA, CAND2, TARP, ZDHHC23, CPNE3, RPL13, ZIC3,
GADL1, SHISAL2B, CRIP2, CDKN2B, KLF11, RAB14, SMLR1

Gene set: hsa-miR-451
microRNA 451a. microRNAs (miRNAs) are short (20-24 nt) non-coding RNAs that are involved in post-transcriptional regulation of gene expression in multicellular organisms by affecting both the stability and translation of mRNAs. miRNAs are transcribed by RNA polymerase II as part of capped and polyadenylated primary transcripts (pri-miRNAs) that can be either protein-coding or non-coding. The primary transcript is cleaved by the Drosha ribonuclease III enzyme to produce an approximately 70-nt stem-loop precursor miRNA (pre-miRNA), which is further cleaved by the cytoplasmic Dicer ribonuclease to generate the mature miRNA and antisense miRNA star (miRNA*) products. The mature miRNA is incorporated into a RNA-induced silencing complex (RISC), which recognizes target mRNAs through imperfect base pairing with the miRNA and most commonly results in translational inhibition or destabilization of the target mRNA. The RefSeq represents the predicted microRNA stem-loop. [provided by RefSeq, Sep 2009] (NCBI Entrez Gene Database, 574411)
Link: http://www.targetscan.org/cgi-bin/targetscan/vert_70/targetscan.cgi?mirg=hsa-miR-451
